# cochlear nucleus development (GO:0021747)

Organism: Mus musculus
Source: miEAA, GO Annotations indirect mature

microRNAs (28):
- mmu-miR-16-5p
- mmu-miR-1187
- mmu-miR-195a-5p
- mmu-miR-340-5p
- mmu-miR-503-5p
- mmu-miR-429-3p
- mmu-miR-3098-3p
- mmu-miR-124-3p
- mmu-miR-3105-3p
- mmu-miR-15a-5p
- mmu-miR-466i-5p
- mmu-miR-466l-5p
- mmu-miR-3475-3p
- mmu-miR-1904
- mmu-miR-181a-5p
- mmu-miR-5133
- mmu-miR-204-5p
- mmu-miR-466e-5p
- mmu-miR-466p-5p
- mmu-miR-210-3p
- mmu-miR-497a-5p
- mmu-let-7b-5p
- mmu-miR-449a-5p
- mmu-miR-466k
- mmu-miR-466d-5p
- mmu-miR-34a-5p
- mmu-miR-5114
- mmu-miR-466a-5p
